positive regulation of enamel mineralization
Canis lupus familiaris, Gene Ontology annotations

Any process that activates or increases the frequency, rate or extent of enamel mineralization, the deposition of calcium salts in tooth enamel.

Identifier: GO:0070175
Parent terms: is a positive regulation of tooth mineralization; is a regulation of enamel mineralization
Regulates: positively regulates enamel mineralization
Aspect: biological process
Evidence codes: IBA biological aspect of ancestor; IEA electronic annotation

Genes annotated directly (4):
- AMTN (amelotin): involved in, IEA; IBA
- CFTR (CF transmembrane conductance regulator): involved in, IEA
- ENAM (enamelin): involved in, IBA; IEA
- ODAPH (odontogenesis associated phosphoprotein): involved in, IBA; IEA
